Organism: Homo sapiens
Source: GenCC gene-disease validity submissions

Genes (1):
- MAN2B2 (mannosidase alpha class 2B member 2): limited (autosomal recessive, Ambry Genetics); limited (autosomal recessive, ClinGen) PMID:31775018 PMID:35637269

Disease: MAN2B2 deficiency
Identifier: MONDO:0800141
